Structure: embryonic/larval posterior superior medial protocerebrum
Species: Drosophila melanogaster
Database: Alliance of Genome Resources curated wild-type expression
Description: A synaptic neuropil subdomain of the larval brain that is located posterior and dorsal to the medial lobe of the mushroom body and which is separated from the anterior superior medial protocerebrum by a neuropil glial sheath slightly posterior to the vertical lobe of the mushroom body. Axons from this compartment converge with those from part of the clamp (CPL) to form the posterior transverse tract (PTT). It is the larval counterpart of the adult posterior superior medial protocerebrum.
Identifier: FBbt:00007066
Synonyms: dorso-posterior synaptic neuropil domain; dorsoposterior compartment; DP; larval posterior SMP; larval posterior superior medial protocerebrum; larval SMPp
Parent terms: is a synaptic neuropil subdomain; part of embryonic/larval superior medial protocerebrum

Genes expressed here (1):
- so (sine oculis): (third instar larval stage, in situ reporter) PMID:18089014
